Organism: Caenorhabditis elegans
Source: Alliance of Genome Resources disease annotations
Evidence codes: IEA electronic annotation

Associated genes (1):
- exos-1 (Exosome complex component CSL4 homolog): implicated via orthology, IEA based on CSL4 (Sce)

Disease: scleral disease
An eye disease that affects the sclera, which is the white fibrous outer layer of the eyeball.
Identifier: DOID:11343
Synonyms: sclera disease; sclera diseases; scleral diseases
Parent terms: is a eye disease
